Gene list: lymph node
Species: Homo sapiens
Database: Harmonizome dataset TISSUES Curated Tissue Protein Expression Evidence Scores
Description: Any of the rounded masses of lymphoid tissue that are surrounded by a capsule of connective tissue, are distributed along the lymphatic vessels, and contain numerous lymphocytes which filter the flow of lymph. (BRENDA Tissue and Enzyme Source Ontology, BTO_0000784)
Set type: tissue
Association: protein-tissue associations by integrating evidence from manual literature curation
Measurement: association by literature curation

Genes (237):
AASDHPPT, ACAD11, ACAD9, ADAM19, ADAM28, ADPGK, AGTPBP1, AKIP1, ANKRD46, ANTXR2, AP1S2, APOL6, ARHGAP9, ARMC1, ATAD2, B2M, BANK1, BTG1, C1RL, C3orf38, CAMK2N2, CAPN2, CARF, CCL18, CCL22,
CCNA1, CCT3, CD96, CDC50A, CDCA7, CHD8, CHTOP, CLEC7A, CMC2, COL6A6, CPAP, CPSF2, CRLF2, CRYBG3, CTLA4, CYYR1, DAPP1, DDIT4L, DEDD, DEF6, DENND1C, DENND4C, DERL2, DGAT2, DHX40,
DIS3, DNAH6, DOCK8, DSTYK, DUSP22, EEF1AKMT2, EHMT1, EIF2B3, EIF3A, EIF3M, ELMOD3, ENY2, ERLIN1, ERLIN2, ESF1, EXOC2, EXOSC9, FAM156A, FAM162A, FAM24B, FAT4, FBXO8, FCAMR, FCRL1, FCRL2,
FCRL3, FCRL4, FCRL5, FNDC1, FUNDC2, FXYD6, GAB3, GIMAP8, GINS2, GLIPR1L2, GNG2, GOLT1B, GPR107, GPR18, GSAP, GSTK1, HAS1, HELQ, HERC6, HMCES, HNRNPLL, ICMT, ICOSLG, IFNAR2, INTS10,
IRF4, ITPR1, JAML, JCAD, KCNN4, KGD4, KLHL4, KRT19, LAMTOR3, LARP7, LILRB2, LRRC25, LSM1, LTF, MADCAM1, MAZ, MBTPS1, METTL16, METTL5, MICALL2, MPHOSPH8, MREG, MRPS15, MS4A4A, MS4A6A,
MS4A7, MSANTD4, MSL2, MTERF2, MTIF3, MYD88, MYH14, MYNN, NEK9, NFKBIA, NOMO2, NPHP3, NRBF2, NSD3, NSL1, NXT2, OLFML3, OSTC, OXR1, PAMR1, PCDH15, PCSK5, PCYOX1L, PDCL3, PDE12,
PDIK1L, PDPK1, PHB2, PLA2G7, PLAC8, PLEKHO1, PLVAP, PLXDC1, PNPLA7, POLL, PPFIBP2, PPM1K, PSME3IP1, PTPRA, PXDC1, QTRT2, RAB3GAP2, RAB8B, RALGAPA1, RAP2A, RASSF4, RASSF5, RB1CC1, RBBP9, RC3H2,
REM1, RNF213, RNPEPL1, RORC, RSL24D1, S1PR4, SDHAF3, SEC61A1, SEPTIN10, SIGLEC10, SIGLEC7, SLAMF6, SLAMF7, SLC25A37, SLC35F2, SLC9A9, SLIRP, SMC2, SMIM8, SMOC2, SNORD118, SPINK8, STK16, STRADA, SYDE2,
SYTL2, TADA2A, TAOK3, TBC1D23, TBX10, TBX6, TIGIT, TIPE2, TIRAP, TM2D3, TMEM138, TMEM60, TMUB1, TNFRSF11A, TNFRSF17, TNFSF11, TNFSF13B, TRAPPC6B, TRIB1, TRIM34, TRIM56, TRIM6-TRIM34, TRMT2B, TXNDC5, UBTD2,
VPS29, YIF1B, ZDHHC18, ZDHHC4, ZFP62, ZNF382, ZNF514, ZNF589, ZNF641, ZNF75D, ZNF831, ZNF844
